Organism: Homo sapiens
Source: Harmonizome dataset DisGeNET Gene-Disease Associations
Set type: disease
Association: gene-disease associations curated from genetic association studies
Measurement: genetic association by data aggregation from genome-wide association and other genetic association studies

Genes (38):
ABCB5, BCL2, CAMP, CCL3, CCL4, CCL4L1, CCL4L2, CLDN1, CLDN3, CLDN5, COL11A2, COMP, DEFA1, DEFA3, F13A1, F2, GJA1, HBA1, HBA2, HGF, ICAM1, IL1B, IL6, ITGAL, ITGB2,
KL, MMP2, NRP1, OCLN, PARP1, PLAU, PLG, SCD, SDC4, SELE, SERPINE1, TNF, VEGFA

Gene list: Leg Ulcer
Link: https://www.disgenet.org/browser/0/1/0/C0023223
